Thin Skin
Homo sapiens, Harmonizome dataset DisGeNET Gene-Phenotype Associations

Reduction in thickness of the skin, generally associated with a loss of suppleness and elasticity of the skin. (Human Phenotype Ontology, HP_0000963)

Link: https://www.disgenet.org/browser/0/1/0/C0423757
Set type: phenotype
Association: gene-phenotype associations curated from genetic association studies
Measurement: genetic association by data aggregation from genome-wide association and other genetic association studies

Genes (77):
- ABL1 (ABL proto-oncogene 1, non-receptor tyrosine kinase)
- ADAMTS2 (ADAM metallopeptidase with thrombospondin type 1 motif 2)
- AIP (AHR interacting HSP90 co-chaperone)
- ALDH18A1 (aldehyde dehydrogenase 18 family member A1)
- ARF1 (ARF GTPase 1)
- ARFGEF2 (ARF guanine nucleotide exchange factor 2)
- ARMC5 (armadillo repeat containing 5)
- B4GALT7 (beta-1,4-galactosyltransferase 7)
- C1R (complement C1r)
- CDH23 (cadherin related 23)
- CHUK (component of inhibitor of nuclear factor kappa B kinase complex)
- COL1A1 (collagen type I alpha 1 chain)
- COL1A2 (collagen type I alpha 2 chain)
- COL3A1 (collagen type III alpha 1 chain)
- COL5A1 (collagen type V alpha 1 chain)
- COL5A2 (collagen type V alpha 2 chain)
- COL7A1 (collagen type VII alpha 1 chain)
- CPOX (coproporphyrinogen oxidase)
- CTC1 (CST telomere replication complex component 1)
- DDB2 (damage specific DNA binding protein 2)
- EDA (ectodysplasin A)
- EDAR (ectodysplasin A receptor)
- EDARADD (EDAR associated via death domain)
- ERCC2 (ERCC excision repair 2, TFIIH core complex helicase subunit)
- ERCC3 (ERCC excision repair 3, TFIIH core complex helicase subunit)
- ERCC4 (ERCC excision repair 4, endonuclease catalytic subunit)
- ERCC5 (ERCC excision repair 5, endonuclease)
- ERMARD (ER membrane associated RNA degradation)
- FLNA (filamin A)
- GNAS (GNAS complex locus)
- GNPTAB (N-acetylglucosamine-1-phosphate transferase subunits alpha and beta)
- GORAB (golgin, RAB6 interacting)
- KDF1 (keratinocyte differentiation factor 1)
- KRT2 (keratin 2)
- LIFR (LIF receptor subunit alpha)
- LMNA (lamin A/C)
- MAP1B (microtubule associated protein 1B)
- NCOR1 (nuclear receptor corepressor 1)
- NEDD4L (NEDD4 like E3 ubiquitin protein ligase)
- NFIX (nuclear factor I X)
- ORC1 (origin recognition complex subunit 1)
- PDE11A (phosphodiesterase 11A)
- PDE8B (phosphodiesterase 8B)
- PDGFRB (platelet derived growth factor receptor beta)
- PEPD (peptidase D)
- PIK3R1 (phosphoinositide-3-kinase regulatory subunit 1)
- PLOD1 (procollagen-lysine,2-oxoglutarate 5-dioxygenase 1)
- POLR3A (RNA polymerase III subunit A)
- PORCN (porcupine O-acyltransferase)
- PPARG (peroxisome proliferator activated receptor gamma)
- PPOX (protoporphyrinogen oxidase)
- PPP1CB (protein phosphatase 1 catalytic subunit beta)
- PRKACA (protein kinase cAMP-activated catalytic subunit alpha)
- PRKAR1A (protein kinase cAMP-dependent type I regulatory subunit alpha)
- PRKD1 (protein kinase D1)
- PROC (protein C, inactivator of coagulation factors Va and VIIIa)
- PROS1 (protein S)
- PTDSS1 (phosphatidylserine synthase 1)
- PYCR1 (pyrroline-5-carboxylate reductase 1)
- SATB2 (SATB homeobox 2)
- SLC2A10 (solute carrier family 2 member 10)
- SLC39A13 (solute carrier family 39 member 13)
- SMARCAD1 (SNF2 related chromatin remodeling ATPase with DExD box 1)
- SOX18 (SRY-box transcription factor 18)
- TGFBR1 (transforming growth factor beta receptor 1)
- TGFBR2 (transforming growth factor beta receptor 2)
- TMTC3 (transmembrane O-mannosyltransferase targeting cadherins 3)
- TNXB (tenascin XB)
- TP63 (tumor protein p63)
- TRAF6 (TNF receptor associated factor 6)
- TWIST2 (twist family bHLH transcription factor 2)
- UBE3B (ubiquitin protein ligase E3B)
- UROD (uroporphyrinogen decarboxylase)
- USP8 (ubiquitin specific peptidase 8)
- XPA (XPA, DNA damage recognition and repair factor)
- XPC (XPC complex subunit, DNA damage recognition and repair factor)
- ZMPSTE24 (zinc metallopeptidase STE24)
